CES2
Homo sapiens, Harmonizome dataset Pathway Commons Protein-Protein Interactions

carboxylesterase 2. This gene encodes a member of the carboxylesterase large family. The family members are responsible for the hydrolysis or transesterification of various xenobiotics, such as cocaine and heroin, and endogenous substrates with ester, thioester, or amide bonds. They may participate in fatty acyl and cholesterol ester metabolism, and may play a role in the blood-brain barrier system. The protein encoded by this gene is the major intestinal enzyme and functions in intestine drug clearance. Alternatively spliced transcript variants have been found for this gene.[provided by RefSeq, Oct 2010] (NCBI Entrez Gene Database, 8824)

Link: http://www.ncbi.nlm.nih.gov/gene/8824
Set type: interacting protein
Association: protein-protein associations from low-throughput or high-throughput protein-protein interaction data
Measurement: association by data aggregation

Genes (233):
ACACA, ACSL4, ACSS2, ACTA2, ACTB, ACTG1, ACTN1, AGR2, AIMP1, ALYREF, ANPEP, ANXA11, ANXA2, ANXA7, AP1B1, AP3S1, ARCN1, ARF1, ARFGEF2, ARHGAP1, ARHGDIB, ARRB1, ASAH1, ATP6V1B2, ATP6V1H,
BABAM2, BAG6, BPNT1, BZW1, BZW2, C11orf58, CAND1, CAPG, CAPZA1, CAPZA2, CAPZB, CASP3, CBS, CCDC22, CD9, CFL1, CLTA, CLTC, CLTCL1, COASY, COG1, COG4, COG6, COPA, COPB1,
COPB2, COPG1, COPG2, COPS2, COPS3, COPS4, COPS5, COPS6, COPS7A, COPS7B, COPS8, COPZ1, CSE1L, CUL2, CUL3, CUL4A, CYFIP1, DCTN2, DNAAF5, DNM2, DRG1, DSTN, DTYMK, DYNC1H1, ECPAS,
EFHD2, EHD1, ELMO1, ENO1, EPB41L2, ESYT1, EXOC4, EZR, FANCD2, FANCI, FASN, FIG4, FLNA, FLNB, FLNC, FNTB, FUBP1, G6PD, GAPDH, GDI1, GLMN, GNE, GPA33, GPN1, HMGB1,
HNF4A, HUWE1, ILF3, IPO4, IPO5, IQGAP1, IQGAP2, IQGAP3, KIF5B, KLC4, KNTC1, KPNB1, LAP3, LASP1, LDHA, LGALS4, LTN1, MAP7, MAPK3, MAPK8, MAX, MINPP1, MROH1, MSN, MVB12A,
MX1, MYH11, MYH14, MYH9, MYL12B, MYL6, MYL6B, MYO1B, MYO1C, MYO1E, MYO1F, MYO6, NADSYN1, NAP1L1, NCKAP1, NEDD4, NPM1, NTPCR, OLA1, OSBP, OXSR1, PAICS, PCBP1, PCNA, PDCD6,
PDIA3, PDXK, PFKFB2, PFKL, PFKM, PFKP, PHGDH, PIP4K2C, PKM, PLA2G4A, PLCD3, PLEK2, PLIN3, PLS1, PPIA, PPIB, PPP2R1A, PRDX1, PRKCA, PRKDC, PRPS2, PTER, PYGB, RAB10, RAB11A,
RAB11B, RAB5B, RAB5C, RAB7A, RAC1, RAC2, RACK1, RAN, RCC2, RSU1, SCP2, SEC23A, SEPTIN2, SEPTIN7, SEPTIN9, SERBP1, SERPINB1, SERPINB6, SET, SGTA, SMG1, SNX2, SPTAN1, SPTBN1, SRP14,
SRP68, SRP72, ST13P4, STARD10, STAT1, STAT3, STRN3, SUPT16H, TAGLN2, TALDO1, TKFC, TLN1, TMPO, TNPO1, TP53I3, TPM3, TPT1, TRIM28, TTC39B, UBA1, UBE2O, UBQLN1, UBXN1, UNC45A, VAC14,
VPS35, VSNL1, WDR11, XPO1, XPO5, XPO7, XPOT, ZW10
